GO term: F-actin capping protein complex
Species: Xenopus tropicalis
Database: Gene Ontology annotations
Description: A heterodimer consisting of alpha and beta subunits that binds to and caps the barbed ends of actin filaments, thereby regulating the polymerization of actin monomers but not severing actin filaments.
Identifier: GO:0008290
Parent terms: is a protein-containing complex; part of actin cytoskeleton
Aspect: cellular component
Evidence codes: IBA biological aspect of ancestor; IEA electronic annotation

Genes annotated directly (3):
- capza1 (capping actin protein of muscle Z-line subunit alpha 1): part of, IEA; IBA
- capzb (capping actin protein of muscle Z-line subunit beta): part of, IEA; IBA
- capza2 (capping actin protein of muscle Z-line subunit alpha 2): part of, IEA; IBA
